GO0010592 positive regulation of lamellipodium assembly
Homo sapiens, miEAA, miRWalk GO mature

microRNAs (21):
- hsa-miR-142-3p
- hsa-let-7e-5p
- hsa-miR-144-3p
- hsa-miR-181b-5p
- hsa-let-7e
- hsa-miR-194-5p
- hsa-miR-126-3p
- hsa-miR-16-5p
- hsa-miR-34a-5p
- hsa-miR-101-3p
- hsa-miR-99a-5p
- hsa-miR-652-3p
- hsa-miR-30c-5p
- hsa-miR-484
- hsa-miR-1-3p
- hsa-miR-100-5p
- hsa-miR-155-5p
- hsa-miR-124-3p
- hsa-miR-99b-5p
- hsa-miR-744-5p
- hsa-miR-122-5p
